Guide to Pharmacology Chemical Ligands of Receptors
Organism: Homo sapiens
Source: Harmonizome
Chemical ligand-receptor interactions curated by experts

europium-labelled INSL3: RXFP2
dextrothyroxine: THRA, THRB
phenylephrine: ADRA1A, ADRA1B, ADRA1D
  A member of the class of the class of phenylethanolamines that is 2-(methylamino)ethanol substituted by a 3-hydroxyphenyl group at position 1. (Chemical Entities of Biological Interest Ontology, CHEBI_8093)
naloxone benzoylhydrazone: OPRK1, OPRM1
doxepin: HRH1, SLC6A2
  A dibenzooxepine that is 6,11-dihydrodibenzo[b,e]oxepine substituted by a 3-(dimethylamino)propylidene group at position 11. It is used as an antidepressant drug. (Chemical Entities of Biological Interest Ontology, CHEBI_4710)
ADX-47273: GRM5
L-ornithine: GPRC6A
  An optically active form of ornithine having L-configuration. (Chemical Entities of Biological Interest Ontology, CHEBI_15729)
seocalcitol: VDR
bumetanide: GPR35, SLC12A1, SLC12A2
  A member of the class of benzoic acids that is 4-phenoxybenzoic acid in which the hydrogens ortho to the phenoxy group are substituted by butylamino and sulfamoyl groups. Bumetanide is a diuretic, and is used for treatment of oedema associated with congestive heart failure, hepatic and renal disease. (Chemical Entities of Biological Interest Ontology, CHEBI_3213)
geranyl biphosphonate: FDPS
JNJ-5207787: NPY2R
linaclotide: GUCY2C
GlyH-101: CFTR
allyl isothiocyanate: TRPA1
  An isothiocyanate with the formula CH2=CHCH2N=C=S. A colorless oil with boiling point 152degreeC, it is responsible for the pungent taste of mustard, horseradish, and wasabi. (Chemical Entities of Biological Interest Ontology, CHEBI_73224)
nalbuphine: OPRD1, OPRK1, OPRM1
  An organic heteropentacyclic compound that has formula C21H27NO4. (Chemical Entities of Biological Interest Ontology, CHEBI_7454)
farnesol: MVK
BIM 23127: UTS2R
compound 9n [PMID:18752940]: HCAR2
alvimopan: OPRD1, OPRK1, OPRM1
analog 30: SSTR2
compound 27 [PMID:20346665]: GRM1
zileuton: ALOX5
Flu-CCL3: CCR1, CCR5
compound 3a [PMID:16099654]: GRM1
MK-0493: MC4R
S22153: MTNR1A, MTNR1B
TAK 044: EDNRA, EDNRB
9-OH-risperidone: HRH1, HTR1A, HTR1B, HTR1D, HTR1E, HTR2A
zolmitriptan: HTR1A, HTR1B, HTR1D, HTR1E, HTR1F
pirenzepine: CHRM1, CHRM2, CHRM3, CHRM4, CHRM5
